Organism: Homo sapiens
Source: Harmonizome dataset COMPARTMENTS Text-mining Protein Localization Evidence Scores
Set type: cellular component
Association: protein-cellular component associations from automated text-mining of biomedical literature
Measurement: association by text-mining

Genes (67):
- LRRC17 (leucine rich repeat containing 17)
- COL5A1 (collagen type V alpha 1 chain)
- FN1 (fibronectin 1)
- COL5A2 (collagen type V alpha 2 chain)
- DCN (decorin)
- COL5A3 (collagen type V alpha 3 chain)
- NID2 (nidogen 2)
- ASTL (astacin like metalloendopeptidase)
- TNC (tenascin C)
- BGN (biglycan)
- LUM (lumican)
- BHLHE40 (basic helix-loop-helix family member e40)
- TUBA1B (tubulin alpha 1b)
- COL8A1 (collagen type VIII alpha 1 chain)
- MATN2 (matrilin 2)
- CCNG2 (cyclin G2)
- FMOD (fibromodulin)
- POSTN (periostin)
- HAPLN1 (hyaluronan and proteoglycan link protein 1)
- MAFB (MAF bZIP transcription factor B)
- OGN (osteoglycin)
- COL14A1 (collagen type XIV alpha 1 chain)
- ALOX12 (arachidonate 12-lipoxygenase, 12S type)
- MRC2 (mannose receptor C-type 2)
- LOX (lysyl oxidase)
- COL11A1 (collagen type XI alpha 1 chain)
- SLC20A2 (solute carrier family 20 member 2)
- MMP1 (matrix metallopeptidase 1)
- KERA (keratocan)
- SDC3 (syndecan 3)
- ITGB1 (integrin subunit beta 1)
- COL18A1 (collagen type XVIII alpha 1 chain)
- CNTN1 (contactin 1)
- H3C15 (H3 clustered histone 15)
- H3C14 (H3 clustered histone 14)
- H3C13 (H3 clustered histone 13)
- FBLN1 (fibulin 1)
- FBLN2 (fibulin 2)
- PGC (progastricsin)
- PRSS1 (serine protease 1)
- GPC1 (glypican 1)
- PLG (plasminogen)
- NID1 (nidogen 1)
- CHRM2 (cholinergic receptor muscarinic 2)
- COL1A1 (collagen type I alpha 1 chain)
- KRT4 (keratin 4)
- KLKB1 (kallikrein B1)
- SPARC (secreted protein acidic and cysteine rich)
- ENPEP (glutamyl aminopeptidase)
- CD4 (CD4 molecule)
- CD44 (CD44 molecule (IN blood group))
- MMP14 (matrix metallopeptidase 14)
- MMP13 (matrix metallopeptidase 13)
- FBN2 (fibrillin 2)
- DLK1 (delta like non-canonical Notch ligand 1)
- HAND2 (heart and neural crest derivatives expressed 2)
- HLA-C (major histocompatibility complex, class I, C)
- ITGA2 (integrin subunit alpha 2)
- CXCR3 (C-X-C motif chemokine receptor 3)
- MMP9 (matrix metallopeptidase 9)
- PLAU (plasminogen activator, urokinase)
- CD36 (CD36 molecule (CD36 blood group))
- IL17A (interleukin 17A)
- MMP2 (matrix metallopeptidase 2)
- TGFB1 (transforming growth factor beta 1)
- TGM2 (transglutaminase 2)
- CD99 (CD99 molecule (Xg blood group))

Gene set: collagen type v trimer
A collagen heterotrimer containing type V alpha chains; [alpha1(V)]2alpha2(V) and alpha1(V)alpha2(V)alpha3(V) trimers have been observed; type V collagen triple helices associate to form fibrils. (Gene Ontology, GO_0005588)
